Kinase: ATM/Atm
Species: Mus musculus
Database: PTMsigDB
Category: kinase substrate sites curated by PhosphoSitePlus

Substrates and sites (12):
- Atm (ataxia telangiectasia mutated): S1987
- Creb1 (cAMP responsive element binding protein 1): S107
- H2ax (H2A.X variant histone): S139
- Mcm3 (minichromosome maintenance complex component 3): S732; S725
- Pten (phosphatase and tensin homolog): S398
- Rbbp8 (retinoblastoma binding protein 8, endonuclease): T855
- Smc1a (structural maintenance of chromosomes 1A): S957
- Stk11 (serine/threonine kinase 11): T366; S431
- Syn1 (synapsin I): S656
- Trim28 (tripartite motif-containing 28): S824
- Trp53 (transformation related protein 53): S18
- Usp15 (ubiquitin specific peptidase 15): S678
